DCSTAMP (Homo sapiens): relations recorded in curated interaction databases

DCSTAMP interacts with CREB3 (IntAct) [PMID 20546900]; OS9 (BioGRID) [PMID 18952287].